# FOXQ1 (forkhead box Q1)

Organism: Homo sapiens
Source: ChEA3, ARCHS4 co-expression library
Content: the 300 genes whose expression follows the factor's most closely across public RNA-seq samples

Co-expressed genes (300):
ARHGAP23, KLF5, AGRN, SACK1H, SLC7A1, LRP5, EPS8L1, PKP3, TNFRSF21, EPHA2, EPS8L2, MYH14, NHSL3, GRPR, APCDD1, SLC1A5, NOTUM, GPR78, LSR, FER1L4, PERP, SIK1, S100P, JUP, TOR4A,
PLCD3, TINAGL1, CDC42EP1, GSC, MROH6, MST1R, EPHB4, GJB3, NTSR1, SEMA4G, DUSP9, NKD1, LAMA5, TRNP1, CEP170B, LEFTY2, MATN3, B3GNT3, NIBAN2, SP5, ACTN4, GPX2, AXIN2, HEXIM1, ITPR3,
MYRF, TRIM29, ARL14, ARHGEF16, NODAL, RIPK4, BPIFB2, RNF43, SERINC2, PROM2, ITIH2, FGFR3, LEFTY1, SLC16A5, ABCC3, PLXNB2, SSH3, EPPK1, AHSG, ITGB4, SNTB1, VWA1, AQP3, BAIAP2L1, KRT19,
FLNB, AJUBA, CBLC, SMAD6, MAL2, NECTIN1, DHRS2, COL27A1, EVPL, SERPINB13, TJP2, APOB, SEMA4B, IRAK1, FGFR4, NECTIN2, SSX19P, ERF, ALS2CL, ESRP2, PLEC, ST14, MPZL2, RHBDF1, RRBP1,
TNRC18, MGAT4B, RHOB, RAB17, BCAR1, ITM2A, CNOT12, CAMSAP3, PVR, SLC2A1, BCL9L, BTBD16, CTNND1, TP63, HNF4A, CDC42BPG, TRIM31, SOWAHB, ERRFI1, SLC4A2, PTPRF, MAFK, INF2, EHF, KRT77,
SPINK8, PCDH1, FGFRL1, SLC12A7, SLC2A4RG, ITGA2, CAPN1, LRIG3, CARD10, BMP4, GIPC1, TMEM184A, SHB, PPL, LGALS3BP, HES1, CAPN8, MGST2, SLC5A9, DVL1, SPINT1, KLK10, SERPIND1, MST1P2, CSTA,
EFNB1, FAM43A, GPT2, PTPRK, SLC17A9, PADI3, ARHGAP29, LASP1, SRC, SOWAHC, SCNN1A, PYGB, GJB4, DSP, TNS4, SERPINF2, HLF, GLTP, SMAD3, SERPINB5, PCSK9, RTKN, DSG2, ERBB3, FZD5,
SLCO2A1, ELMO3, SCAF1, VSIG2, KRT17P7, FOXA3, CTSE, SCRIB, GATA6, ITGA6, GPC3, ETV4, RASSF7, SOX17, TRIM15, NUDT4, ESRP1, POF1B, F11R, PLXNB1, RAB25, ITIH3, IGF2, ANO1, HIGD1B,
PROSER2, PAK4, FERMT1, SAPCD2, MMP28, EPS8L3, A2M, LAMB3, SNX33, ASGR1, RNF128, ANXA10, MET, MISP, DQX1, GJA1, ELF3, IFFO2, AADACL2, SDC4, FOXP4, RAPGEFL1, NET1, NCCRP1, LCE1E,
AKT1S1, H1-0, ARHGEF34P, GJB5, TRIB3, PLEKHA7, PPP1R13L, SREBF1, GKN2, PCNX3, FXYD3, CAPN15, TFF2, CRYBG2, NECTIN4, GMDS, SH3RF2, IRF6, LY6D, NR2F6, DAB2IP, GRHL3, KRT7, BCAM, SCEL,
ANXA8, BPIFC, RARG, ADGRG6, CLUH, IRS1, MYOF, ANXA8L1, DSC3, NOMO2, MYO1B, GPRC5C, ITGA3, HAS3, SPATS2L, NHERF2, PRSS22, MMP15, TF, ZDHHC5, EFNA2, RAI1, TMEM45B, F5, PTPRU,
IL22RA1, TMPRSS4, FZD6, KIF1C, RPS6KA4, VIL1, SEMA3F, SLC52A2, PADI1, PLA2G2F, SERPINA12, SYT8, PCYT2, TEAD3, KLK6, UPK3B, FOXA2, ARHGEF5, CTNNBIP1, APOH, B4GALNT3, TBX3, GPRC5A, GDF15, SLC39A14
